positive regulation of lipid transport (GO:0032370)
Mus musculus, miEAA, GO Annotations mature

microRNAs (1):
mmu-miR-155-5p
